ryanodine receptor complex
Macaca mulatta, Gene Ontology annotations

A voltage-gated calcium-release channel complex of the sarcoplasmic or endoplasmic reticulum. It plays an important role in the excitation-contraction (E-C) coupling of muscle cells. RyR comprises a family of ryanodine receptors, widely expressed throughout the animal kingdom.

Identifier: GO:1990425
Parent terms: is a voltage-gated calcium channel complex; is a endoplasmic reticulum protein-containing complex; part of sarcoplasmic reticulum membrane
Aspect: cellular component
Evidence codes: IEA electronic annotation

Genes annotated directly (2):
- RYR1 (ryanodine receptor 1): part of, IEA
- RYR2 (ryanodine receptor 2): part of, IEA
